# hypertrophic cardiomyopathy 26

Organism: Homo sapiens
Source: Rat Genome Database disease ontology annotations
Evidence codes: IAGP association of genotype and phenotype

A familial hypertrophic cardiomyopathy that has material basis in heterozygous mutation in the FLNC gene on chromosome 7q32.

Genes annotated directly (4):
- FLNC-AS1 (FLNC antisense RNA 1): IAGP from ClinVar; IAGP from ClinVar PMID:18414213; IAGP from ClinVar PMID:25741868; 1 more
- FLNC (filamin C): IAGP from ClinVar; IAGP from OMIM; IAGP from ClinVar PMID:16199547; 17 more
- KCNH2 (potassium voltage-gated channel subfamily H member 2): IAGP from ClinVar PMID:25741868
- HBB (hemoglobin subunit beta): IAGP from ClinVar PMID:10722117

Identifier: DOID:0110327
Synonyms: CMH26; familial hypertrophic cardiomyopathy 26
Parent terms: is a familial hypertrophic cardiomyopathy; is a restrictive cardiomyopathy
